Organism: Mus musculus
Source: Gene Ontology annotations
Aspect: biological process
Evidence codes: IDA direct assay; IMP mutant phenotype

Genes annotated directly (4):
- Wnt5a (WNT family member 5A): acts upstream of or within, IMP PMID:18804104
- Sulf1 (sulfatase 1): involved in, IDA PMID:20410206
- Bmp7 (bone morphogenetic protein 7): acts upstream of or within, IDA PMID:16324690
- Bmp4 (bone morphogenetic protein 4): acts upstream of or within, IMP (negatively regulates prostatic bud formation) PMID:11401393; IDA PMID:18393306

GO term: negative regulation of prostatic bud formation
Any process that decreases the rate, frequency, or extent of prostatic bud formation, the morphogenetic process in which a region of the fetal urogenital sinus epithelium is specified to become the prostate, resulting in prostate bud outgrowth.
Identifier: GO:0060686
Parent terms: is a regulation of prostatic bud formation; is a negative regulation of morphogenesis of an epithelium; is a negative regulation of reproductive process
Regulates: negatively regulates prostatic bud formation
